Organism: Homo sapiens
Source: DGIdb

Targets (5):
- GUCY1A1 (guanylate cyclase 1 soluble subunit alpha 1): activator; ChEMBL
- GUCY1A2 (guanylate cyclase 1 soluble subunit alpha 2): activator; ChEMBL
- GUCY1B1 (guanylate cyclase 1 soluble subunit beta 1): activator; ChEMBL
- GUCY1B2 (guanylate cyclase 1 soluble subunit beta 2 (pseudogene)): activator; ChEMBL
- GUCY2D (guanylate cyclase 2D, retinal): TTD

Compound: VERICIGUAT
